Organism: Rattus norvegicus
Source: Alliance of Genome Resources disease annotations
Evidence codes: IEA electronic annotation

Associated genes (3):
- Adam28 (ADAM metallopeptidase domain 28): implicated via orthology, IEA based on ADAM28 (Hsa)
- Carm1 (coactivator-associated arginine methyltransferase 1): marker via orthology, IEA based on CARM1 (Hsa)
- Pik3ca (phosphatidylinositol-4,5-bisphosphate 3-kinase, catalytic subunit alpha): implicated via orthology, IEA based on PIK3CA (Hsa)

Disease: estrogen receptor-positive breast cancer
A hormone receptor-positive breast cancer that is characterized by the presence of estrogen receptors.
Identifier: DOID:0060075
Parent terms: is a hormone receptor-positive breast cancer
